Regulator: Taf1b (TATA-box binding protein associated factor, RNA polymerase I, B)
Species: Mus musculus
Database: RegNetwork

Targets (23):
Polr2k, Poli, Mnat1, Rrn3, Ttf1, Gtf2h4, Ercc6, Gtf2h3, Tcf3, Tbp, Taf1a, Cavin1, Polr1c, Cdk7, Taf1c, Polr2h, Kat2b, Polr1a, Ccnh, Ercc2, Polr1b, Sirt1, Ercc3
